kynurenine 3-monooxygenase activity
Macaca mulatta, Gene Ontology annotations

Catalysis of the reaction: L-kynurenine + H+ + NADPH + O2 = 3-hydroxy-L-kynurenine + H2O + NADP+.

Identifier: GO:0004502
Synonyms: kynurenine 3-hydroxylase activity
Parent terms: is a oxidoreductase activity, acting on paired donors, with incorporation or reduction of molecular oxygen, NAD(P)H as one donor, and incorporation of one atom of oxygen
Aspect: molecular function
Evidence codes: IBA biological aspect of ancestor; IEA electronic annotation

Genes annotated directly (1):
- KMO (kynurenine 3-monooxygenase): enables, IBA; IEA
